Organism: Macaca mulatta
Source: Gene Ontology annotations
Aspect: biological process
Evidence codes: IBA biological aspect of ancestor; IEA electronic annotation

Genes annotated directly (1):
- GJA5 (gap junction protein alpha 5): involved in, IBA; IEA

GO term: atrial cardiac muscle cell to AV node cell communication by electrical coupling
The process that mediates signaling interactions between an atrial cardiomyocyte and an AV node cell by transfer of current between their adjacent cytoplasms via intercellular protein channels.
Identifier: GO:0086044
Synonyms: atrial cardiomyocyte to atrioventricular node cell communication by electrical coupling; atrial cardiomyocyte to AV node cell communication by electrical coupling
Parent terms: is a cell communication by electrical coupling involved in cardiac conduction; is a atrial cardiac muscle cell to AV node cell communication
